Disease: corneal dystrophy
Species: Mus musculus
Database: Rat Genome Database disease ontology annotations
Description: Bilateral hereditary disorders of the cornea, usually autosomal dominant, which may be present at birth but more frequently develop during adolescence and progress slowly throughout life. Central macular dystrophy is transmitted as an autosomal recessive defect.
Identifier: DOID:2566
Synonyms: CORNEAL DYSTROPHY, DOMINANT/RECESSIVE; Corneal Stromal Dystrophy; Groenouw's Dystrophies; Groenouw Dystrophies; hereditary corneal dystrophies; hereditary corneal dystrophy
Parent terms: is a corneal disease; is a Hereditary Eye Diseases
Child terms with annotated genes: Bietti crystalline corneoretinal dystrophy (3); epithelial and subepithelial dystrophy (6); epithelial-stromal TGFBI dystrophy (5); stromal dystrophy (4); corneal endothelial dystrophy (10); posterior polymorphous corneal dystrophy (6); foveal hypoplasia 1 (1); aniridia 1 (3); Sveinsson chorioretinal atrophy (2); corneal dystrophy-perceptive deafness syndrome (1); spondylometaphyseal dysplasia with corneal dystrophy (1); Microcornea, Myopic Chorioretinal Atrophy, and Telecanthus (1); EDICT Syndrome (1); Ichthyosiform Erythroderma, Corneal Involvement, Deafness (1); Congenital Corneal Opacities, Cornea Guttata, and Corectopia (1)
Evidence codes: IAGP association of genotype and phenotype; ISO sequence orthology

Genes annotated directly (14):
- Chst5 (carbohydrate sulfotransferase 5): ISO from ClinVar PMID:25741868
- Krt12 (keratin 12): susceptibility, ISO PMID:9171831
- Tgfbi (transforming growth factor, beta induced): IAGP from MouseDO; ISO from ClinVar PMID:10798644; ISO PMID:9054935
- Sparcl1 (SPARC-like 1): ISO from ClinVar
- Slc4a11 (solute carrier family 4, sodium bicarbonate transporter-like, member 11): ISO from ClinVar PMID:18024964
- Elovl4 (ELOVL fatty acid elongase 4): ISO PMID:11726641
- Zeb1 (zinc finger E-box binding homeobox 1): ISO from ClinVar PMID:16252232
- Grhl2 (grainyhead like transcription factor 2): ISO from ClinVar PMID:29499165
- Tacstd2 (tumor-associated calcium signal transducer 2): ISO PMID:10192395; ISO from ClinVar PMID:17167402
- Ubiad1 (UbiA prenyltransferase domain containing 1): ISO from ClinVar
- Kera (keratocan): ISO PMID:10802664
- Vsx1 (visual system homeobox 1): ISO from CTD PMID:11978762; ISO PMID:11978762; ISO PMID:15051220
- Cyp4v3 (cytochrome P450, family 4, subfamily v, polypeptide 3): ISO from ClinVar PMID:15042513
- Cyp1b1 (cytochrome P450, family 1, subfamily b, polypeptide 1): ISO from ClinVar PMID:25741868

Further genes annotated to more specific terms (27):
Wt1, Agbl1, Ovol2, Prdx3, Loxhd1, Sema4a, C3, Col17a1, Mir184, Tcf4, Tbcd, Elp4, Zfhx4, Pikfyve, Cdkn1a, Tead1, Pax6, Ap1b1, Abca4, Mcoln1, Dcn, Col8a2, Th, Clu, Adamts18,
Plcb3, Gsn
